Organism: Mus musculus
Source: miEAA, miRTarBase mature

microRNAs (6):
mmu-miR-3085-3p, mmu-miR-182-5p, mmu-miR-3064-5p, mmu-miR-207, mmu-miR-133a-3p, mmu-miR-9-5p

microRNA set: Adcy6
